# Lewis x epitope biosynthetic process

Organism: Rattus norvegicus
Source: Gene Ontology annotations
Aspect: biological process
Evidence codes: ISO sequence orthology; ISS sequence or structural similarity

The chemical reactions and pathways resulting in the formation of a Lewis x epitope, a trisaccharide (beta-D-galactosyl-(1,4)-[alpha-L-fucosyl-(1,3)]-N-acetyl-beta-D-glucosamine) expressed on several glycolipids, glycoproteins, and proteoglycans of the nervous system. The related Lewis x epitope is formed by alpha(1,3) fucosylation of the N-acetylglucosaminyl residue of a type 2 histo-blood group antigen precursor disaccharide.

Genes annotated directly (2):
- Fut9 (fucosyltransferase 9): involved in, ISS; ISO
- Fut4 (fucosyltransferase 4): involved in, ISS; ISO

Identifier: GO:0106402
Parent terms: is a carbohydrate derivative biosynthetic process
